# Ebstein anomaly

Organism: Drosophila melanogaster
Source: Alliance of Genome Resources disease annotations
Evidence codes: IEA electronic annotation

A tricuspid valve disease that is a congenital heart defect in which the septal leaflet of the tricuspid valve is displaced towards the apex of the right ventricle of the heart.

Associated genes (1):
- tkv (thickveins): implicated via orthology, IEA based on Bmpr1a (Mmu)

Identifier: DOID:14289
Synonyms: Ebstein's Anomaly; Ebstein's anomaly of common atrioventricular valve; Ebstein's anomaly of right atrioventricular valve; Ebstein's anomaly of tricuspid valve; Ebstein's Malformation; Ebstein Malformation
Parent terms: is a tricuspid valve disease; is a congenital heart disease
